# red color blindness

Organism: Mus musculus
Source: Alliance of Genome Resources disease annotations
Evidence codes: IEA electronic annotation

Associated genes (1):
- Opn1mw (opsin 1 (cone pigments), medium-wave-sensitive (color blindness, deutan)): implicated via orthology, IEA based on OPN1LW (Hsa)

Identifier: DOID:13910
Synonyms: CBP; partial colorblindness, protan series; protan defect; protanopia
Parent terms: is a color blindness
